Organism: Homo sapiens
Source: Alliance of Genome Resources disease annotations
Evidence codes: IAGP association of genotype and phenotype; IEA electronic annotation

Associated genes (5):
- NHERF1 (NHERF family PDZ scaffold protein 1): implicated, IAGP | implicated via orthology, IEA based on CG10939 (Dme)
- NHERF2 (NHERF family PDZ scaffold protein 2): implicated via orthology, IEA based on CG10939 (Dme)
- NHERF4 (NHERF family PDZ scaffold protein 4): implicated via orthology, IEA based on CG10939 (Dme)
- PDZK1 (PDZ domain containing 1): implicated via orthology, IEA based on CG10939 (Dme)
- PDZK1P1 (PDZ domain containing 1 pseudogene 1): implicated via orthology, IEA based on CG10939 (Dme)

Disease: hypophosphatemic nephrolithiasis/osteoporosis 2
A hypophosphatemic nephrolithiasis/osteoporosis that has material basis in heterozygous mutation in the SLC9A3R1 gene on chromosome 17q25.1.
Identifier: DOID:0080078
Synonyms: NHERF1-RELATED CONDITION; NPHLOP2
Parent terms: is a autosomal dominant disease; is a hypophosphatemic nephrolithiasis/osteoporosis; is a renal tubular transport disease
